GO term: nucleoside triphosphate adenylate kinase activity
Species: Sus scrofa
Database: Gene Ontology annotations
Description: Catalysis of the reaction: nucleoside triphosphate + AMP = nucleoside diphosphate + ADP.
Identifier: GO:0046899
Synonyms: nucleoside triphosphate-adenosine monophosphate transphosphorylase activity; nucleoside-triphosphate-adenylate kinase activity
Parent terms: is a phosphotransferase activity, phosphate group as acceptor; is a nucleobase-containing compound kinase activity
Aspect: molecular function
Evidence codes: IBA biological aspect of ancestor; IEA electronic annotation

Genes annotated directly (1):
- AK3 (adenylate kinase 3): enables, IEA; IBA
